# low grade glioma

Organism: Homo sapiens
Source: Rat Genome Database disease ontology annotations
Evidence codes: IAGP association of genotype and phenotype

A cell type benign neoplasm that has material basis in glial cells (astrocytes, oligodendrocytes or ependymocytes).

Genes annotated directly (3):
- BRAF (B-Raf proto-oncogene, serine/threonine kinase): IAGP from ClinVar PMID:20156809
- BRCA2 (BRCA2 DNA repair associated): IAGP from ClinVar PMID:20589654
- FGFR1 (fibroblast growth factor receptor 1): IAGP from ClinVar PMID:23817572

Further genes annotated to more specific terms (25):
- NF1 (neurofibromin 1)
- FLCN (folliculin)
- DNMT3A (DNA methyltransferase 3 alpha)
- MAPK1 (mitogen-activated protein kinase 1)
- EIF1AX (eukaryotic translation initiation factor 1A X-linked)
- IRF4 (interferon regulatory factor 4)
- CACNA1A (calcium voltage-gated channel subunit alpha1 A)
- RAD54L (RAD54 like)
- RAD52 (RAD52 DNA repair protein)
- PALB2 (partner and localizer of BRCA2)
- CBL (Cbl proto-oncogene)
- KRAS (KRas proto-oncogene, GTPase)
- MAP2K1 (mitogen-activated protein kinase kinase 1)
- TSC1 (TSC complex subunit 1)
- TERT (telomerase reverse transcriptase)
- H3-3A (H3.3 histone A)
- CREBBP (CREB binding lysine acetyltransferase)
- PIK3CA (phosphatidylinositol-4,5-bisphosphate 3-kinase catalytic subunit alpha)
- SETD2 (SET domain containing 2, histone lysine methyltransferase)
- BCORL1 (BCL6 corepressor like 1)
- TSC2 (TSC complex subunit 2)
- RAF1 (Raf-1 proto-oncogene, serine/threonine kinase)
- PTPN11 (protein tyrosine phosphatase non-receptor type 11)
- SDHA (succinate dehydrogenase complex flavoprotein subunit A)
- TP53 (tumor protein p53)

Identifier: DOID:0080829
Synonyms: benign glioma
Parent terms: is a cell type benign neoplasm; is a central nervous system benign neoplasm; is a Spinal Cord Neoplasms; is a Brain Neoplasms
Child terms with annotated genes: childhood low-grade glioma (20); benign ependymoma (2); pleomorphic xanthoastrocytoma (7); diffuse astrocytoma (1); ganglioglioma (2)
